Organism: Rattus norvegicus
Source: Alliance of Genome Resources disease annotations
Evidence codes: IEA electronic annotation

Associated genes (1):
- Wt1 (WT1 transcription factor): implicated via orthology, IEA based on WT1 (Hsa), Wt1 (Mmu)

Disease: Denys-Drash syndrome
A syndrome that is characterized by the association of diffuse mesangial sclerosis (DMS), male pseudohermaphroditism with a 46,XY karyotype, and nephroblastoma that derives from an abnormality in the WT1 gene (Wilms' tumor suppressor gene).
Identifier: DOID:3764
Synonyms: DDS; Drash syndrome; nephropathy, Wilms tumor, and genital anomalies; pseudohermaphroditism, nephron disorder and Wilms' tumor; Wilms tumor and pseudohermaphroditism; Wilms tumor and pseudo- or true hermaphroditism
Parent terms: is a autosomal dominant disease; is a nephroblastoma; is a syndrome; is a 46, XY Disorders of Sex Development
